GO term: negative regulation of anaphase-promoting complex-dependent catabolic process
Species: Candida parapsilosis CDC317
Database: Gene Ontology annotations
Description: Any process that stops, prevents or reduces the frequency, rate or extent of anaphase-promoting complex-dependent catabolic process.
Identifier: GO:1905785
Parent terms: is a negative regulation of proteasomal ubiquitin-dependent protein catabolic process; is a regulation of anaphase-promoting complex-dependent catabolic process
Regulates: negatively regulates anaphase-promoting complex-dependent catabolic process
Aspect: biological process
Evidence codes: IEA electronic annotation

Genes annotated directly (1):
- CDC28 (cyclin-dependent serine/threonine-protein kinase): acts upstream of or within, IEA
